# chloride-activated potassium channel activity (GO:0070089)

Organism: Homo sapiens
Source: miEAA, GO Annotations indirect mature

microRNAs (7):
hsa-miR-1305, hsa-miR-183-3p, hsa-miR-335-3p, hsa-miR-335-5p, hsa-miR-4452, hsa-miR-4775, hsa-miR-500a-5p
